# nuclear outer membrane

Organism: Homo sapiens
Source: Harmonizome dataset GO Cellular Component Annotations 2023
Set type: cellular component
Association: gene-cellular component associations from curated gene annotations
Measurement: association by literature curation

The outer, i.e. cytoplasm-facing, lipid bilayer of the nuclear envelope; continuous with the endoplasmic reticulum of the cell and sometimes studded with ribosomes. (Gene Ontology, GO_0005640)

Genes (20):
ITPR3, GUCY2F, CLMN, TRAPPC2B, SYNE4, ITPRIP, UGT2B28, RETSAT, LTC4S, GHRHR, SMPD4, TMEM53, SYNE3, EMD, KASH5, PSEN1, GUCY2D, PTGS2, ENO1, DHCR7

Link: http://amigo.geneontology.org/amigo/term/GO:0005640
